# Apert syndrome

Organism: Homo sapiens
Source: Enrichr library Rare Diseases AutoRIF Gene Lists
Set type: genes associated with a disease
Resource: https://amp.pharm.mssm.edu/geneshot/

Genes (219):
FRZB, POSTN, SMAD1, GDF5, CRH, PIP, FGF19, MAPKAPK3, TP63, FGFR4, MAGEA4, FGFR2, RECK, MSC, PTN, TYR, BRCA1, TRIO, COL11A1, C1QTNF3, STAT1, GNAQ, NSF, OCA2, POLR1F,
ARX, GRB2, DAO, C5, DOCK3, WIF1, CTH, IL1RN, BAX, ALPL, FLNB, DEFA1, SOX9, SHH, VIP, POR, TWIST2, PELO, RARRES1, PTPRC, C3, DMPK, PALM, TCF12, FGF23,
HAND2, FRS2, GLI3, NEB, INHA, RAB23, ATP7A, RHOA, MSX1, CACNA2D2, CYP26B1, HDAC9, FGF6, JAG1, CBL, OLAH, FH, G6PD, CYFIP2, FERD3L, PAX9, DPT, KIF7, MMP2, PTPRO,
WNT7A, FGFR3, HRAS, COL3A1, MECP2, TCF7L1, GPC3, MITF, FGF2, TG, FES, EGF, ITGA8, MLPH, EFNB1, ALMS1, TBX18, RAB27A, PRKCA, MARS1, SNAI1, SHOX, PAX3, ADM, C2,
KIN, MARCO, SNAI2, DLX5, GCK, PDGFRA, TNF, FAS, VPS13B, CPXM2, TEK, SNX13, PTPRZ1, TGFB3, WNT2, CYP26A1, FGF9, MSX2, PRPS1L1, RUNX2, IDE, BMI1, ANXA3, SRC, AKT2,
FGF8, TWIST1, DDIT3, CAPS, CAD, LOX, CHAT, FGF7, EDNRB, DUSP6, CYP21A2, ZIC1, STRC, PTH, SPP1, DMP1, FOS, SFRP2, MAPK1, NODAL, HP, TNC, MTHFR, COL2A1, FGF10,
PLCG1, COL1A2, RET, CBS, FGR, FGF4, SPARC, EGFR, MYOD1, CCM2, FGF1, MYO5A, RBP4, BMX, TCF3, PIN1, SCD, NDE1, NOTCH2, CKAP4, CASP8, SP7, STAT3, ARC, BCR,
WNT3A, ABR, ID1, IBSP, NEUROD1, ANG, POLE, CASP9, TBX5, VIT, GLI1, CASP3, LEF1, SATB2, EN1, ESRP1, BMP2, PTER, POMC, C6, MAP3K1, NF1, ETV5, L1CAM, PAH,
GDNF, BMP4, TBX4, IHH, THSD7A, IL11RA, PDGFRB, IRF6, CISH, GLI2, ALX4, PTPN11, ERF, ERBB2, KY, SACS, MEGF8, BRCA2, FGFR1
